Organism: Homo sapiens
Source: Enrichr library DSigDB
Set type: genes related to a drug: targets, kinase assay hits, perturbation signatures and literature links
Resource: http://tanlab.ucdenver.edu/DSigDB/DSigDBv1.0/

Genes (22):
THRB, UBA2, RECQL, EIF4H, ADAM17, MCL1, DNMT1, PROCR, PARG, GAPDH, APEX1, POLB, RGS12, BAZ2B, GNAI1, PABPC1, TNF, IL1B, BLM, MAPT, SAE1, UBE2I

Gene list: rosmarinic acid CTD 00001891
